KPNA4 (Homo sapiens): relations recorded in curated interaction databases

KPNA4 interacts with ACLY (BioGRID) [PMID 22863883]; ACTC1 (BioGRID) [PMID 30890647]; ACTR1A (BioGRID) [PMID 26344197]; ACTR1B (BioGRID) [PMID 26344197]; ADNP (IntAct/BioGRID) [PMID 35044719, 35831314]; AFF2 (IntAct/BioGRID) [PMID 35044719]; AHSA1 (BioGRID) [PMID 26344197]; AICDA (BioGRID) [PMID 19412186]; AKIRIN2 (BioGRID) [PMID 33961781]; ANXA1 (IntAct) [PMID 22810585]; APP (BioGRID) [PMID 21832049]; ARMC8 (BioGRID) [PMID 29911972]; ARRB2 (IntAct/BioGRID) [PMID 17353931]; B2M (IntAct/BioGRID) [PMID 28169297, 28514442, 33961781]; BAP1 (BioGRID) [PMID 35446349]; BCOR (BioGRID) [PMID 30396568, 35271311]; C1QBP (IntAct) [PMID 33060197]; C9orf40 (BioGRID) [PMID 33961781]; CALCOCO2 (BioGRID) [PMID 33545068]; CANX (BioGRID) [PMID 26344197]; CBX1 (IntAct) [PMID 21888893]; CBX3 (IntAct) [PMID 21888893, 22810585]; CBX5 (IntAct/BioGRID) [PMID 20562864, 21888893]; CCAR1 (BioGRID) [PMID 35271311]; CCNT1 (BioGRID) [PMID 27684187].
KPNA4 interacts with CCP110 (IntAct) [PMID 35709258]; CCT2 (BioGRID) [PMID 26344197]; CCT3 (BioGRID) [PMID 26344197]; CCT6A (BioGRID) [PMID 26344197]; CCT6B (BioGRID) [PMID 26344197]; CCT7 (BioGRID) [PMID 26344197]; CCT8 (BioGRID) [PMID 26344197]; CDC25A (IntAct) [PMID 37219487]; CDKN1B (BioGRID) [PMID 15057270]; CEP192 (IntAct) [PMID 35709258]; CFAP20 (IntAct/BioGRID) [PMID 27173435]; CFAP298 (IntAct) [PMID 35914814]; CFTR (IntAct) [PMID 36012204]; CHD4 (BioGRID) [PMID 35271311]; CHD8 (BioGRID) [PMID 35271311]; CIC (BioGRID) [PMID 29844126]; CKB (IntAct) [PMID 22810585]; CLGN (BioGRID) [PMID 26344197]; COP1 (BioGRID) [PMID 37689310]; COPB1 (BioGRID) [PMID 26344197]; COPS3 (BioGRID) [PMID 35831314]; CSE1L (IntAct/BioGRID) [PMID 10523667]; CSNK2A1 (IntAct/BioGRID) [PMID 22113938]; CTCF (BioGRID) [PMID 14759373]; CTDSPL2 (IntAct/BioGRID) [PMID 27880917, 35021089, 35044719].
KPNA4 interacts with CTSG (IntAct) [PMID 22810585]; CUL3 (IntAct/BioGRID) [PMID 21145461, 35563538]; CUL4A (BioGRID) [PMID 32235678]; CUL4B (BioGRID) [PMID 19801544]; CUX2 (BioGRID) [PMID 33961781]; DAXX (BioGRID) [PMID 17661348]; DDX21 (BioGRID) [PMID 33961781, 35271311]; DEFA1 (IntAct) [PMID 22810585]; DEFA1B (IntAct) [PMID 22810585]; DEFA3 (IntAct) [PMID 22810585]; DEFA4 (IntAct) [PMID 22810585]; DMBT1 (IntAct) [PMID 22810585]; DMTF1 (IntAct/BioGRID) [PMID 35044719]; DNAJA1 (BioGRID) [PMID 26344197]; DYRK1A (IntAct) [PMID 35914814]; EEF1G (BioGRID) [PMID 35831314]; EFTUD2 (BioGRID) [PMID 28515276]; ELANE (IntAct) [PMID 22810585]; ELAVL1 (BioGRID) [PMID 19322201]; ESR1 (IntAct/BioGRID) [PMID 31527615]; EXO1 (BioGRID) [PMID 22222486]; EZH2 (BioGRID) [PMID 27634302]; FAM50B (IntAct/BioGRID) [PMID 32296183]; FAM90A1 (IntAct) [PMID 35016035]; FOXA1 (BioGRID) [PMID 27926873].
KPNA4 interacts with GAPDH (IntAct) [PMID 22810585]; GATAD2B (BioGRID) [PMID 35271311]; GTF2I (BioGRID) [PMID 35271311]; GTF2IRD1 (BioGRID) [PMID 26275350]; GTF3C3 (BioGRID) [PMID 35831314]; H2AC11 (IntAct) [PMID 22810585]; H2AC12 (IntAct) [PMID 22810585]; H2AC13 (IntAct) [PMID 22810585]; H2AC14 (IntAct) [PMID 22810585]; H2AC15 (IntAct) [PMID 22810585]; H2AC16 (IntAct) [PMID 22810585]; H2AC17 (IntAct) [PMID 22810585]; H2AC18 (IntAct) [PMID 22810585]; H2AC19 (IntAct) [PMID 22810585]; H2AC20 (IntAct) [PMID 22810585]; H2AC25 (IntAct) [PMID 22810585]; H2AC4 (IntAct) [PMID 22810585]; H2AC6 (IntAct) [PMID 22810585]; H2AC7 (IntAct) [PMID 22810585]; H2AC8 (IntAct) [PMID 22810585]; H2AJ (IntAct) [PMID 22810585]; H2BC10 (IntAct) [PMID 22810585]; H2BC12 (IntAct) [PMID 22810585]; H2BC13 (IntAct) [PMID 22810585]; H2BC14 (IntAct) [PMID 22810585].
KPNA4 interacts with H2BC15 (IntAct) [PMID 22810585]; H2BC18 (IntAct) [PMID 22810585]; H2BC4 (IntAct) [PMID 22810585]; H2BC5 (IntAct) [PMID 22810585]; H2BC6 (IntAct) [PMID 22810585]; H2BC7 (IntAct) [PMID 22810585]; H2BC8 (IntAct) [PMID 22810585]; H2BC9 (IntAct) [PMID 22810585]; H3-3A (BioGRID) [PMID 20504901]; H3-3B (BioGRID) [PMID 20504901]; H4C1 (IntAct) [PMID 22810585]; H4C11 (IntAct) [PMID 22810585]; H4C12 (IntAct) [PMID 22810585]; H4C13 (IntAct) [PMID 22810585]; H4C14 (IntAct) [PMID 22810585]; H4C15 (IntAct) [PMID 22810585]; H4C16 (IntAct) [PMID 22810585]; H4C2 (IntAct) [PMID 22810585]; H4C3 (IntAct) [PMID 22810585]; H4C4 (IntAct) [PMID 22810585]; H4C5 (IntAct) [PMID 22810585]; H4C6 (IntAct) [PMID 22810585]; H4C8 (IntAct) [PMID 22810585]; H4C9 (IntAct) [PMID 22810585]; HDAC1 (IntAct/BioGRID) [PMID 23752268, 26496610, 35271311].
KPNA4 interacts with HDAC2 (BioGRID) [PMID 35271311]; HIF1A (BioGRID) [PMID 19788888]; HJURP (IntAct/BioGRID) [PMID 35044719]; HMGA2 (BioGRID) [PMID 33961781]; HNRNPC (IntAct/BioGRID) [PMID 25416956, 32296183, 35044719, 35271311]; HNRNPCL1 (BioGRID) [PMID 33961781]; HSD3B7 (IntAct/BioGRID) [PMID 32296183]; HSF1 (IntAct/BioGRID) [PMID 25036637, 27173435]; HSP90B1 (BioGRID) [PMID 26344197]; HSPA8 (IntAct/BioGRID) [PMID 30021884]; HUWE1 (BioGRID) [PMID 35831314]; IER2 (IntAct/BioGRID) [PMID 26186194, 28514442, 33961781]; IGHA1 (IntAct) [PMID 22810585]; IGHG1 (IntAct) [PMID 22810585]; IGHG2 (IntAct) [PMID 22810585]; IGKC (IntAct) [PMID 22810585]; IGLC1 (IntAct) [PMID 22810585]; IGLC2 (IntAct) [PMID 22810585]; IGLC3 (IntAct) [PMID 22810585]; IGLC6 (IntAct) [PMID 22810585]; IPO9 (BioGRID) [PMID 26344197]; JUN (IntAct) [PMID 25609649]; KAT5 (IntAct/BioGRID) [PMID 32296183]; KDR (IntAct/BioGRID) [PMID 35044719]; KIF20B (BioGRID) [PMID 35271311].
KPNA4 interacts with KIF21A (BioGRID) [PMID 35831314]; KIF22 (IntAct/BioGRID) [PMID 26496610, 28514442, 33961781, 35271311]; KIFBP (BioGRID) [PMID 35831314]; KPNA1 (IntAct) [PMID 29370303, 33060197]; KPNA2 (IntAct/BioGRID) [PMID 22863883, 26344197, 29370303, 33060197]; KPNA3 (IntAct/BioGRID) [PMID 22810585, 24981860, 26344197, 29370303, 33060197, 35271311 and 1 more]; KPNA5 (IntAct) [PMID 33060197]; KPNA6 (IntAct) [PMID 33060197]; KPNB1 (IntAct/BioGRID) [PMID 10523667, 20818336, 22810585, 26496610, 26893479, 35271311 and 1 more]; LARP7 (BioGRID) [PMID 26725010, 29845934]; LCOR (IntAct/BioGRID) [PMID 26496610]; LIN28A (BioGRID) [PMID 24778252]; LMNA (IntAct/BioGRID) [PMID 24623722, 29568061]; LMNB1 (BioGRID) [PMID 26344197]; LRRK2 (IntAct) [PMID 31046837]; LTF (IntAct) [PMID 22810585]; LYZ (IntAct) [PMID 22810585]; MAN2B2 (IntAct) [PMID 33060197]; MAPRE1 (BioGRID) [PMID 35271311]; MAPT (BioGRID) [PMID 36634849]; MAT2B (IntAct/BioGRID) [PMID 25416956]; MBD3 (BioGRID) [PMID 35271311]; MCM4 (BioGRID) [PMID 26344197]; MECP2 (IntAct/BioGRID) [PMID 24981860, 28514442, 33961781, 35271311]; MED26 (IntAct/BioGRID) [PMID 15175163, 35271311].
KPNA4 interacts with MEF2C (IntAct) [PMID 37219487]; MEPCE (BioGRID) [PMID 29845934]; MKI67 (IntAct/BioGRID) [PMID 26949251]; MNAT1 (BioGRID) [PMID 35271311]; MORC3 (IntAct) [PMID 35914814]; MPO (IntAct) [PMID 22810585]; MRGBP (IntAct/BioGRID) [PMID 28514442, 33961781]; MRTFB (IntAct/BioGRID) [PMID 35044719]; MTA1 (IntAct/BioGRID) [PMID 26186194, 32296183, 35271311]; MTA2 (BioGRID) [PMID 35271311]; MYC (IntAct/BioGRID) [PMID 17314511, 35044719, 37219487]; MYH7B (IntAct/BioGRID) [PMID 26496610]; NACC1 (BioGRID) [PMID 22665369]; NCBP1 (IntAct/BioGRID) [PMID 26496610, 32960270, 35271311]; NCBP2 (IntAct/BioGRID) [PMID 24981860, 26496610]; NCBP3 (IntAct/BioGRID) [PMID 26382858, 32296183, 32960270]; NCOR1 (IntAct) [PMID 35044719]; NCOR2 (IntAct/BioGRID) [PMID 35044719, 37219487]; NF2 (IntAct) [PMID 28514442]; NFE2L2 (IntAct/BioGRID) [PMID 32911434]; NKX2-1 (BioGRID) [PMID 28192407]; NKX2-5 (IntAct/BioGRID) [PMID 35044719]; NOLC1 (BioGRID) [PMID 35271311]; NOP56 (BioGRID) [PMID 33961781]; NPM1 (IntAct) [PMID 20701745].
KPNA4 interacts with NRIP1 (IntAct) [PMID 35914814]; NTRK3 (BioGRID) [PMID 24034695]; NUP107 (IntAct/BioGRID) [PMID 26496610]; NUP153 (IntAct/BioGRID) [PMID 26496610, 33060197, 35271311]; NUP50 (IntAct/BioGRID) [PMID 25416956, 26186194, 28514442, 32296183, 33060197, 33961781 and 1 more]; NUPR1 (BioGRID) [PMID 32780723]; NXF1 (BioGRID) [PMID 29395067]; OGT (BioGRID) [PMID 32994395]; OPTN (BioGRID) [PMID 33545068]; PABPC1 (IntAct) [PMID 37100772]; PACSIN2 (BioGRID) [PMID 35831314]; PAIP2 (IntAct) [PMID 37100772]; PARD3 (BioGRID) [PMID 18685789]; PC (BioGRID) [PMID 26344197]; PFN1 (IntAct) [PMID 22810585]; PHAX (BioGRID) [PMID 35271311]; PHF20L1 (BioGRID) [PMID 26186194]; PIP (IntAct) [PMID 22810585]; PKHD1 (BioGRID) [PMID 18685789]; PLAA (IntAct/BioGRID) [PMID 25416956]; PLEKHG4B (IntAct/BioGRID) [PMID 35044719]; PML (BioGRID) [PMID 28075463]; POLR1G (BioGRID) [PMID 34079125]; POLR2B (BioGRID) [PMID 35271311]; POM121 (BioGRID) [PMID 33961781, 35271311].
KPNA4 interacts with POM121C (BioGRID) [PMID 33961781, 35271311]; PPP1CC (BioGRID) [PMID 30344098]; PPP2R2A (BioGRID) [PMID 35271311]; PRC1 (BioGRID) [PMID 31586073]; PRKN (BioGRID) [PMID 35256949, 35509820]; PRPF8 (BioGRID) [PMID 26344197, 35831314]; PRTN3 (IntAct) [PMID 22810585]; PSME3 (BioGRID) [PMID 35271311]; PYHIN1 (BioGRID) [PMID 28077445]; RAC1 (IntAct/BioGRID) [PMID 20936779]; RAF1 (IntAct) [PMID 37045861]; RAI1 (BioGRID) [PMID 35271311]; RAN (IntAct/BioGRID) [PMID 10523667, 28514442, 33961781, 35271311]; RANBP1 (BioGRID) [PMID 35271311]; RANBP2 (BioGRID) [PMID 35271311]; RANBP3 (IntAct) [PMID 37219487]; RANGAP1 (BioGRID) [PMID 35271311]; RB1 (BIND/IntAct/BioGRID) [PMID 12629508, 34591612]; RBBP4 (BioGRID) [PMID 35271311]; RCC1 (IntAct/BioGRID) [PMID 17855385, 26186194, 28514442, 33961781, 35271311]; RECQL (IntAct/BioGRID/HPRD) [PMID 9168958]; RECQL4 (BioGRID) [PMID 29229926]; RELA (IntAct/BioGRID) [PMID 26571498, 27609421, 29370303]; RGPD3 (BioGRID) [PMID 35271311]; RIF1 (BioGRID) [PMID 35271311].
KPNA4 interacts with RNASEH1 (IntAct) [PMID 33060197]; RNF38 (IntAct) [PMID 37219487]; RNF4 (BioGRID) [PMID 33961781]; RNGTT (BioGRID) [PMID 35271311]; RNMT (BioGRID) [PMID 35271311]; RYBP (BioGRID) [PMID 33945888]; SCAND3 (IntAct/BioGRID) [PMID 35044719]; SEC63 (BioGRID) [PMID 26344197]; SELENOH (BioGRID) [PMID 35271311]; SENP2 (BioGRID) [PMID 29969578]; SET (BioGRID) [PMID 35271311]; SF1 (IntAct) [PMID 26420826]; SLX4 (IntAct) [PMID 19596235]; SMARCB1 (BioGRID) [PMID 35271311]; SMARCC1 (BioGRID) [PMID 35271311]; SMARCE1 (BioGRID) [PMID 35271311]; SNX27 (BioGRID) [PMID 34315543]; SOST (IntAct/BioGRID) [PMID 28514442, 33961781]; SOX2 (IntAct/BioGRID) [PMID 23667531]; SPRTN (IntAct/BioGRID) [PMID 35044719]; SQSTM1 (IntAct/BioGRID) [PMID 33545068, 37219487]; STAT1 (IntAct) [PMID 22810585]; STAT2 (IntAct) [PMID 22810585]; SUMO1 (BioGRID) [PMID 35271311]; TARDBP (IntAct) [PMID 26571498].
KPNA4 interacts with TEFM (BioGRID) [PMID 35271311]; TERF2IP (BioGRID) [PMID 34079125]; TGM2 (BIND/BioGRID/HPRD) [PMID 10100610]; TMEM276 (IntAct/BioGRID) [PMID 25416956]; TNPO1 (BioGRID) [PMID 35271311]; TP53 (BioGRID) [PMID 19927155, 31867855]; TPX2 (IntAct/BioGRID) [PMID 35044719]; TRIM11 (BioGRID) [PMID 34767673]; TRIM28 (BioGRID) [PMID 29955894]; TRIM3 (BioGRID) [PMID 26893479, 30542119]; TRIM67 (BioGRID) [PMID 36215168]; UBE2I (BioGRID) [PMID 35271311]; UNK (BioGRID) [PMID 25737280]; UQCRC2 (BioGRID) [PMID 26344197]; USP7 (IntAct) [PMID 33060197]; USP9X (BioGRID) [PMID 35831314]; WT1 (IntAct/BioGRID) [PMID 27229929]; YWHAB (IntAct) [PMID 22810585]; YWHAE (IntAct) [PMID 22810585]; YWHAG (IntAct) [PMID 22810585]; YWHAQ (IntAct) [PMID 22810585]; YWHAZ (IntAct) [PMID 22810585]; ZBTB34 (IntAct) [PMID 37650557]; ZC3H11A (BioGRID) [PMID 35271311]; ZFTRAF1 (IntAct/BioGRID) [PMID 25416956].
KPNA4 interacts with ZMIZ2 (IntAct/BioGRID) [PMID 35044719]; ZNF512B (BioGRID) [PMID 33961781]; ZNF532 (IntAct/BioGRID) [PMID 35044719]; ZRANB1 (BioGRID) [PMID 35944360]; ZRANB3 (IntAct/BioGRID) [PMID 35044719].
KPNA4 is in a complex with KPNB1 (IntAct) [PMID 14681455, 20818336, 26173234].